ZNF429 (zinc finger protein 429)
Homo sapiens, ChEA3 tissue library, breast

Content: genes co-expressed with the factor in samples of this tissue

Co-expressed genes (300):
KIR3DX1, FGF13, CCDC125, ZNF471, CCDC30, RILPL2, CYB5R4, KLRD1, RP11-153M7.3, CAPS2, CCDC90B, ALG11, OLA1P3, PCDHA4, RDH16, AC008072.1, ACBD7, RASEF, CYP3A5, EPPIN, GALR1, ZNF670-ZNF695, GADL1, DPY19L2P2, AL023806.1,
TPH2, STK33, FAM241A, UNC80, INO80C, TOGARAM2, LINC00680, KCNE1, SLFN12L, GSG1, RP11-74M13.4, WDPCP, ZNF280D, HELB, NOS1, MCF2L2, TMEM212, SSBP2, GLIPR1L2, ATP9B, RP11-169L17.3, CA5A, ERVW-1, RP11-455G16.1, PPP5D1P,
MTRFR, CYB5R5, WTIP, HTN1, PGM5P2, CACNB4, CCDC122, ZNF519, DNAL1, TMEM182, MAB21L3, INTU, KIAA1328, ACOT11, ASTN2, NPAP1, TMEM236, ANKRD36BP2, FAM228B, EFCAB3, ZNF506, CFAP69, EFCAB6, ACTR3C, CDKL5,
C2orf81, HTRA4, ASB3, RP5-1000K24.2, CRYBB2P1, ZNF774, ORC4, IGFL4, SULT1B1, FAM153B, ATP10B, RP11-308D16.2, RP11-111M22.2, EYS, KPNA5, PATE4, CECR7, TTC34, HTN3, KLHL33, C12orf76, C4orf36, ROCK1P1, BLOC1S6, LCLAT1,
C4BPB, AP4S1, CCDC144A, CTD-3006G17.2, CFAP92, RP11-749H20.3, ZSCAN30, FSIP2, FBXO15, RP11-526A4.1, CCDC169, TCAF2, USP33, MTO1, CT476828.21, CT476828.5, THAP6, IQCF3, AP002962.1, FRK, SCART1, ZNF793, PARP15, MED9, RP11-484L7.2,
AL023875.1, SLC22A25, CTCFL, AKR1B15, SHISA9, AC073333.1, LDHAL6CP, MIPOL1, TEX9, SCRN3, ADAM32, TBC1D32, CDH8, ZKSCAN3, DRC8, ADAMTSL3, CSPG4P12, ZNF383, DELEC1, GYG2P1, CT476828.20, RP11-536C10.3, ODF2L, RPAP2, ZNF493,
ZNF765, KCNV1, PRDM7, MYLK3, DUX4L19, CYP46A1, AC008132.13, ZC3H11D, TMC2, STK3, ACSM2A, SLC14A2, ZNF445, RP11-10O17.1, CHRNA7, SCN3B, REXO1L1P, ZNF667, ARHGAP15, ABCC9, APOL4, SLC4A5, NEDD4, ARHGAP28, NOPCHAP1,
ZNF440, TCEANC2, TPRXL, ZNF829, ASPA, ZFP14, RGR, PEAK1, NMNAT1, L2HGDH, AF111168.1, MYOM3, ABHD18, ANKRD20A19P, POU6F2, TCTN1, POLR1HASP, CTD-2311M21.2, ZNF483, XKR9, WFDC11, AGBL1, TMEM45A, FCRL5, RP11-646I6.3,
TRMT9B, LRRTM4, NQO2, TFPI, C12orf60, SLC27A5, HYKK, RP11-252A24.2, SLC38A6, KIAA2012, ZNF611, LINC02898, SPP2, CORIN, RP11-307A17.2, EFHC1, OPHN1, PPIP5K2, C2orf92, ATXN3, XRCC2, FAM169BP, RP11-231P20.2, OR7D2, MRPS17P1,
RP11-47I22.4, INSL6, RP11-586D19.1, EPB41L4A, ZNF713, DRAXIN, RP1-274L7.4, SLC24A4, DZIP3, GNRHR2, CDC27P1, HYAL4, ZNF726, ADCY2, MORN3, RPS6KA5, IYD, TIGD1, DNAH9, HINFP, KSR2, AC156455.2, DCC, BCO2, ABRAXAS1,
HERC2P8, PGBD2, COL28A1, OR7E94P, SLC30A4, CATSPERB, MAS1, HERC2P5, DDX25, MORC4, SLC26A8, REL, KCTD19, IZUMO1, ANXA13, PLEKHA5, DAPK2, SNX29P2, CCDC171, KATNAL2, BEST3, TEX35, DCDC1, GTF2IP7, FBXO48,
FAM106A, SAG, CA5B, ZNF345, PRKAB1, SCAI, SMIM31, FGGY, RP11-44F14.1, ZNF850, REDIC1, ABCA9, CCDC148, ZNF154, IDO2, SULT1C5P, HDIP1, UTS2B, ZNF225, AC109486.1, LRRC74B, EFCAB12, ZNF780A, AC000367.1, ZNF430
